microRNA set: negative regulation of peptidyl-tyrosine phosphorylation (GO:0050732)
Species: Homo sapiens
Database: miEAA, GO Annotations mature

microRNAs (1):
- hsa-miR-106b-5p
